optic primordium
Danio rerio, FishEnrichr library Phenotype GeneRIF

Set type: genes linked to the term through PubMed papers that mention both

Genes (16):
- ccnd1 (cyclin D1)
- cdon (cell adhesion associated, oncogene regulated)
- fgf1a (fibroblast growth factor 1a)
- fgf24 (fibroblast growth factor 24)
- fgf3 (fibroblast growth factor 3)
- gdf6a (growth differentiation factor 6a)
- hdac1 (histone deacetylase 1)
- hdac3 (histone deacetylase 3)
- ildr1b (immunoglobulin like domain containing receptor 1b)
- meis1b (Meis homeobox 1 b)
- mych (myelocytomatosis oncogene homolog)
- pcdh19 (protocadherin 19)
- per2 (period circadian clock 2)
- ptena (phosphatase and tensin homolog A)
- ptenb (phosphatase and tensin homolog B)
- shha (sonic hedgehog signaling molecule a)
